Organism: Homo sapiens
Source: Enrichr library CellMarker 2024
Set type: marker genes of a cell type
Resource: http://bio-bigdata.hrbmu.edu.cn/CellMarker/

Genes (134):
- ABCC2 (ATP binding cassette subfamily C member 2)
- ABRACL (ABRA C-terminal like)
- ACP5 (acid phosphatase 5, tartrate resistant)
- ADH1C (alcohol dehydrogenase 1C (class I), gamma polypeptide)
- AFP (alpha fetoprotein)
- AGT (angiotensinogen)
- ALDOB (aldolase, fructose-bisphosphate B)
- ALPI (alkaline phosphatase, intestinal)
- ANXA4 (annexin A4)
- AOC1 (amine oxidase copper containing 1)
- APOA1 (apolipoprotein A1)
- APOA4 (apolipoprotein A4)
- APOB (apolipoprotein B)
- APOC3 (apolipoprotein C3)
- AQP1 (aquaporin 1 (Colton blood group))
- ASAH1 (N-acylsphingosine amidohydrolase 1)
- ATP1B3 (ATPase Na+/K+ transporting subunit beta 3)
- ATP2A1 (ATPase sarcoplasmic/endoplasmic reticulum Ca2+ transporting 1)
- BOP1 (BOP1 ribosomal biogenesis factor)
- C8G (complement C8 gamma chain)
- CA3 (carbonic anhydrase 3)
- CAMKV (CaM kinase like vesicle associated)
- CCL25 (C-C motif chemokine ligand 25)
- CD24 (CD24 molecule)
- CDK5 (cyclin dependent kinase 5)
- CFB (complement factor B)
- CFI (complement factor I)
- CHCHD10 (coiled-coil-helix-coiled-coil-helix domain containing 10)
- CHST13 (carbohydrate sulfotransferase 13)
- CNKSR1 (connector enhancer of kinase suppressor of Ras 1)
- COMMD1 (copper metabolism domain containing 1)
- CTSA (cathepsin A)
- CYP2J2 (cytochrome P450 family 2 subfamily J member 2)
- DAB1 (DAB adaptor protein 1)
- DDC (dopa decarboxylase)
- DMBT1 (deleted in malignant brain tumors 1)
- DNAJC14 (DnaJ heat shock protein family (Hsp40) member C14)
- DOK7 (docking protein 7)
- DPEP1 (dipeptidase 1)
- DPP4 (dipeptidyl peptidase 4)
- DRG2 (developmentally regulated GTP binding protein 2)
- DUS3L (dihydrouridine synthase 3 like)
- EMB (embigin)
- ENPP4 (ectonucleotide pyrophosphatase/phosphodiesterase 4)
- ENPP7 (ectonucleotide pyrophosphatase/phosphodiesterase 7)
- ETNK2 (ethanolamine kinase 2)
- FABP2 (fatty acid binding protein 2)
- FAM110C (family with sequence similarity 110 member C)
- FANCA (FA complementation group A)
- FBP1 (fructose-bisphosphatase 1)
- FBXO2 (F-box protein 2)
- FCSK (fucose kinase)
- G0S2 (G0/G1 switch 2)
- GCHFR (GTP cyclohydrolase I feedback regulator)
- GCNT1 (glucosaminyl (N-acetyl) transferase 1)
- GJB1 (gap junction protein beta 1)
- GLRX (glutaredoxin)
- GOLT1A (golgi transport 1A)
- GSTA1 (glutathione S-transferase alpha 1)
- GSTA2 (glutathione S-transferase alpha 2)
- HDDC3 (HD domain containing 3)
- HHLA2 (HHLA2 member of B7 family)
- IFI30 (IFI30 lysosomal thiol reductase)
- IL22RA1 (interleukin 22 receptor subunit alpha 1)
- IL32 (interleukin 32)
- KDM5A (lysine demethylase 5A)
- KEL (Kell metallo-endopeptidase (Kell blood group))
- KIF26B (kinesin family member 26B)
- MAMDC4 (MAM domain containing 4)
- MEP1A (meprin A subunit alpha)
- MFSD2A (MFSD2 lysolipid transporter A, lysophospholipid)
- MGST1 (microsomal glutathione S-transferase 1)
- MS4A7 (membrane spanning 4-domains A7)
- MST1 (macrophage stimulating 1)
- MUC13 (mucin 13, cell surface associated)
- MYO1A (myosin IA)
- MYORG (myogenesis regulating glycosidase)
- NAGS (N-acetylglutamate synthase)
- NPL (N-acetylneuraminate pyruvate lyase)
- NR0B2 (nuclear receptor subfamily 0 group B member 2)
- NR5A2 (nuclear receptor subfamily 5 group A member 2)
- OCIAD2 (OCIA domain containing 2)
- OSGIN1 (oxidative stress induced growth inhibitor 1)
- PCYOX1L (prenylcysteine oxidase 1 like)
- PEX14 (peroxisomal biogenesis factor 14)
- PIGH (phosphatidylinositol glycan anchor biosynthesis class H)
- PLAGL2 (PLAG1 like zinc finger 2)
- PLEK2 (pleckstrin 2)
- PNCK (pregnancy up-regulated nonubiquitous CaM kinase)
- PNP (purine nucleoside phosphorylase)
- POF1B (POF1B actin binding protein)
- POLR2D (RNA polymerase II subunit D)
- PON2 (paraoxonase 2)
- PRR15 (proline rich 15)
- PRR15L (proline rich 15 like)
- PRSS3 (serine protease 3)
- RAB25 (RAB25, member RAS oncogene family)
- RARRES1 (retinoic acid receptor responder 1)
- RGN (regucalcin)
- RNASE6 (ribonuclease A family member 6)
- RNF128 (ring finger protein 128)
- RNF186 (ring finger protein 186)
- S100A9 (S100 calcium binding protein A9)
- S100G (S100 calcium binding protein G)
- SEC11C (SEC11 homolog C, signal peptidase complex subunit)
- SERPINA4 (serpin family A member 4)
- SLC2A1 (solute carrier family 2 member 1)
- SLC34A3 (solute carrier family 34 member 3)
- SLC35A4 (solute carrier family 35 member A4)
- SLC35H1 (solute carrier family 35 member H1)
- SLC46A3 (solute carrier family 46 member 3)
- SLC51B (SLC51 subunit beta)
- SLC5A9 (solute carrier family 5 member 9)
- SLC6A19 (solute carrier family 6 member 19)
- SLC7A7 (solute carrier family 7 member 7)
- SMIM1 (small integral membrane protein 1 (Vel blood group))
- SMIM24 (small integral membrane protein 24)
- STARD5 (StAR related lipid transfer domain containing 5)
- SULT1B1 (sulfotransferase family 1B member 1)
- TATDN1 (TatD DNase domain containing 1)
- TGM2 (transglutaminase 2)
- TM4SF20 (transmembrane 4 L six family member 20)
- TMEM144 (transmembrane protein 144)
- TMEM86B (transmembrane protein 86B)
- TREH (trehalase)
- TSPAN13 (tetraspanin 13)
- TSPAN8 (tetraspanin 8)
- TTR (transthyretin)
- UGT3A1 (UDP glycosyltransferase family 3 member A1)
- VPS26B (VPS26 retromer complex component B)
- VTN (vitronectin)
- XPNPEP2 (X-prolyl aminopeptidase 2)
- ZDHHC12 (zDHHC palmitoyltransferase 12)
- ZNF586 (zinc finger protein 586)

Gene set: Enterocyte Progenitor Cell Small Intestine Human
